Organism: Homo sapiens
Source: miEAA, TransmiR Transcription factors precursor

microRNAs (441):
hsa-mir-4669, hsa-mir-4696, hsa-mir-4436b-1, hsa-mir-6737, hsa-mir-4769, hsa-mir-4659b, hsa-mir-324, hsa-mir-7159, hsa-mir-885, hsa-mir-6814, hsa-mir-3173, hsa-mir-3122, hsa-mir-625, hsa-mir-1825, hsa-mir-6511b-1, hsa-mir-6838, hsa-mir-620, hsa-mir-6847, hsa-mir-6877, hsa-mir-8075, hsa-mir-5697, hsa-mir-1289-1, hsa-mir-6884, hsa-mir-6752, hsa-mir-181a-2,
hsa-mir-4745, hsa-mir-4513, hsa-mir-589, hsa-mir-128-1, hsa-mir-1294, hsa-mir-1302-8, hsa-mir-629, hsa-mir-3926-2, hsa-mir-3926-1, hsa-mir-100, hsa-mir-6770-1, hsa-mir-6738, hsa-mir-7855, hsa-mir-1234, hsa-mir-4539, hsa-mir-3686, hsa-mir-4485, hsa-mir-619, hsa-mir-6825, hsa-mir-6835, hsa-mir-10396a, hsa-mir-4452, hsa-mir-5194, hsa-mir-4493, hsa-mir-4677,
hsa-mir-4505, hsa-mir-4435-2, hsa-mir-5690, hsa-mir-4254, hsa-mir-125b-1, hsa-mir-4710, hsa-mir-4540, hsa-mir-224, hsa-mir-429, hsa-mir-554, hsa-mir-4727, hsa-mir-22, hsa-mir-145, hsa-mir-766, hsa-mir-7112, hsa-mir-548h-2, hsa-mir-99a, hsa-mir-7106, hsa-mir-614, hsa-mir-3153, hsa-mir-216a, hsa-mir-3662, hsa-mir-5093, hsa-mir-4506, hsa-mir-4321,
hsa-mir-4785, hsa-mir-3167, hsa-mir-140, hsa-mir-591, hsa-mir-5009, hsa-mir-422a, hsa-mir-5091, hsa-mir-1302-10, hsa-mir-571, hsa-mir-3159, hsa-mir-3978, hsa-mir-3658, hsa-mir-6803, hsa-mir-8066, hsa-mir-5094, hsa-mir-7156, hsa-mir-586, hsa-mir-3074, hsa-mir-6757, hsa-mir-6759, hsa-mir-126, hsa-mir-4260, hsa-mir-612, hsa-mir-935, hsa-mir-4651,
hsa-mir-6882, hsa-mir-1245a, hsa-mir-4640, hsa-mir-933, hsa-mir-4787, hsa-mir-4775, hsa-mir-4776-1, hsa-mir-4516, hsa-mir-6802, hsa-mir-4285, hsa-mir-5092, hsa-mir-151a, hsa-mir-4635, hsa-mir-3648-2, hsa-mir-181b-2, hsa-mir-452, hsa-mir-6762, hsa-mir-759, hsa-mir-4736, hsa-mir-6859-3, hsa-mir-548u, hsa-mir-3972, hsa-mir-3936, hsa-mir-6834, hsa-mir-6888,
hsa-mir-6860, hsa-mir-3148, hsa-mir-6071, hsa-mir-4796, hsa-mir-6880, hsa-mir-6892, hsa-mir-3680-2, hsa-mir-4538, hsa-mir-6077, hsa-mir-7-1, hsa-mir-561, hsa-mir-4276, hsa-mir-29b-2, hsa-mir-4259, hsa-mir-4425, hsa-mir-3916, hsa-mir-1303, hsa-mir-10395, hsa-mir-9986, hsa-mir-939, hsa-mir-1302-5, hsa-mir-4744, hsa-mir-4437, hsa-mir-4298, hsa-mir-3183,
hsa-mir-6499, hsa-mir-3657, hsa-mir-548at, hsa-mir-1178, hsa-mir-4429, hsa-mir-4698, hsa-mir-6529, hsa-mir-3680-1, hsa-mir-3925, hsa-mir-12121, hsa-mir-492, hsa-mir-101-2, hsa-mir-4435-1, hsa-mir-190a, hsa-mir-484, hsa-mir-4771-2, hsa-mir-4708, hsa-mir-6766, hsa-mir-1277, hsa-mir-3193, hsa-mir-6511a-1, hsa-mir-4765, hsa-mir-33b, hsa-mir-542, hsa-mir-4782,
hsa-mir-6756, hsa-mir-4265, hsa-mir-4439, hsa-mir-4515, hsa-mir-4279, hsa-mir-3913-1, hsa-mir-6778, hsa-mir-6843, hsa-mir-583, hsa-mir-3910-2, hsa-mir-33a, hsa-mir-6716, hsa-mir-125a, hsa-mir-6080, hsa-mir-7976, hsa-mir-1184-3, hsa-mir-1287, hsa-mir-5088, hsa-mir-4804, hsa-mir-3973, hsa-mir-6804, hsa-mir-320e, hsa-mir-6828, hsa-mir-624, hsa-mir-4645,
hsa-mir-5003, hsa-mir-149, hsa-mir-663a, hsa-mir-6810, hsa-mir-4451, hsa-mir-6731, hsa-let-7c, hsa-mir-6090, hsa-mir-3128, hsa-mir-3660, hsa-mir-7111, hsa-mir-1915, hsa-mir-6504, hsa-mir-4688, hsa-mir-6775, hsa-mir-4641, hsa-mir-1180, hsa-mir-6083, hsa-mir-5006, hsa-mir-595, hsa-mir-548b, hsa-mir-6883, hsa-mir-3130-2, hsa-mir-944, hsa-mir-15a,
hsa-mir-661, hsa-mir-3180-1, hsa-mir-7151, hsa-mir-6787, hsa-mir-6746, hsa-mir-1245b, hsa-mir-4725, hsa-mir-5692b, hsa-mir-196b, hsa-mir-7974, hsa-mir-9898, hsa-mir-342, hsa-mir-4793, hsa-mir-3675, hsa-mir-664a, hsa-mir-450a-2, hsa-mir-10526, hsa-mir-3116-1, hsa-mir-606, hsa-mir-3192, hsa-mir-3614, hsa-mir-7847, hsa-mir-12127, hsa-mir-4496, hsa-mir-5589,
hsa-mir-4800, hsa-mir-6796, hsa-mir-4284, hsa-mir-3143, hsa-mir-6836, hsa-mir-4729, hsa-mir-3150b, hsa-mir-3178, hsa-mir-1249, hsa-mir-4756, hsa-mir-141, hsa-mir-4537, hsa-mir-4734, hsa-mir-4450, hsa-mir-200c, hsa-mir-4728, hsa-mir-4280, hsa-mir-3115, hsa-mir-6772, hsa-mir-3681, hsa-mir-4731, hsa-mir-6875, hsa-mir-16-1, hsa-mir-146a, hsa-mir-3142,
hsa-mir-486-1, hsa-mir-151b, hsa-mir-611, hsa-mir-1207, hsa-mir-1908, hsa-mir-1278, hsa-mir-4278, hsa-mir-12136, hsa-mir-4317, hsa-mir-4256, hsa-mir-548h-3, hsa-mir-636, hsa-mir-623, hsa-mir-4470, hsa-mir-4751, hsa-mir-6878, hsa-mir-5196, hsa-mir-5696, hsa-mir-4776-2, hsa-mir-5703, hsa-let-7a-2, hsa-mir-214, hsa-mir-4261, hsa-mir-4726, hsa-mir-1537,
hsa-mir-8072, hsa-mir-4477b, hsa-mir-4695, hsa-mir-4802, hsa-mir-590, hsa-mir-760, hsa-mir-1256, hsa-mir-4803, hsa-mir-29c, hsa-mir-4518, hsa-mir-3194, hsa-mir-450a-1, hsa-mir-6779, hsa-mir-3180-4, hsa-mir-1266, hsa-mir-124-3, hsa-mir-199b, hsa-mir-5087, hsa-mir-6829, hsa-mir-3934, hsa-mir-6516, hsa-mir-3164, hsa-mir-548s, hsa-mir-6886, hsa-mir-5187,
hsa-mir-28, hsa-mir-3198-1, hsa-mir-4648, hsa-mir-4659a, hsa-mir-1244-1, hsa-mir-450b, hsa-mir-6782, hsa-mir-548e, hsa-mir-335, hsa-mir-23a, hsa-mir-99b, hsa-mir-3180-2, hsa-mir-7846, hsa-mir-3152, hsa-mir-4514, hsa-mir-6079, hsa-mir-27a, hsa-mir-4503, hsa-mir-6812, hsa-mir-3180-5, hsa-mir-6827, hsa-mir-5001, hsa-mir-365b, hsa-mir-3179-3, hsa-mir-200b,
hsa-mir-3180-3, hsa-mir-936, hsa-mir-181c, hsa-mir-8079, hsa-mir-4655, hsa-mir-548ah, hsa-mir-6770-3, hsa-mir-1224, hsa-mir-548o, hsa-mir-3145, hsa-mir-548d-2, hsa-mir-4750, hsa-mir-551a, hsa-mir-568, hsa-mir-3615, hsa-mir-3652, hsa-mir-6124, hsa-mir-4657, hsa-mir-3117, hsa-mir-30a, hsa-mir-1229, hsa-mir-6849, hsa-mir-3613, hsa-mir-3174, hsa-mir-5010,
hsa-mir-10523, hsa-mir-1255a, hsa-mir-548d-1, hsa-mir-4295, hsa-mir-21, hsa-mir-4304, hsa-mir-3915, hsa-mir-7850, hsa-mir-199a-1, hsa-mir-711, hsa-let-7g, hsa-mir-7844, hsa-mir-1238, hsa-mir-7852, hsa-mir-12118, hsa-mir-3155a, hsa-mir-211, hsa-mir-578, hsa-mir-6863, hsa-mir-4639, hsa-mir-6773, hsa-mir-5197, hsa-mir-7704, hsa-mir-3134, hsa-mir-4507,
hsa-mir-155, hsa-mir-3198-2, hsa-mir-6075, hsa-mir-153-2, hsa-mir-5707, hsa-mir-2116, hsa-mir-4457, hsa-mir-6506, hsa-mir-4771-1, hsa-mir-548f-5, hsa-mir-326, hsa-mir-1225, hsa-mir-6070, hsa-mir-3154, hsa-mir-5190, hsa-mir-3166, hsa-let-7e, hsa-mir-125b-2, hsa-mir-5191, hsa-mir-6791, hsa-mir-139, hsa-mir-200a, hsa-mir-6509, hsa-mir-649, hsa-mir-6809,
hsa-mir-6873, hsa-mir-4463, hsa-mir-6744, hsa-mir-1226, hsa-mir-181d, hsa-mir-148a, hsa-mir-6730, hsa-mir-6777, hsa-mir-582, hsa-mir-199a-2, hsa-mir-5584, hsa-mir-6786, hsa-mir-4310, hsa-mir-24-2, hsa-mir-4511, hsa-mir-4678

microRNA set: NFIC
